aromatic amino acid family catabolic process (GO:0009074)
Caenorhabditis elegans, WormEnrichr library GO Biological Process AutoRIF

Set type: genes linked to the term through PubMed papers that mention both

Genes (26):
- duox-2 (NAD(P)H oxidase (H2O2-forming))
- unc-40 (Netrin receptor unc-40)
- acc-2 (Acetylcholine-gated chloride channel subunit acc-2)
- unc-86 (Transcription factor unc-86)
- mom-4 (Mitogen-activated protein kinase kinase kinase mom-4)
- fah-1 (Fumarylacetoacetase)
- acc-1 (Acetylcholine-gated chloride channel subunit acc-1;Ligand-gated ion channel 50)
- mab-5 (Homeobox protein mab-5)
- atg-2 (Autophagy-related protein 2)
- unc-5 (Netrin receptor unc-5)
- unc-44 (AO66 ankyrin;Ankyrin-2;Trans-sialidase;UNC-44;ZU5 domain-containing protein)
- aat-1 (Large neutral amino acids transporter small subunit 1)
- lgc-53 (Neur_chan_memb domain-containing protein)
- bas-1 (Aromatic-L-amino-acid decarboxylase)
- aat-4 (Amino acid transporter)
- grh-1 (GRHL1/CP2 C-terminal domain-containing protein;Grainyhead-like protein 1 homolog;Grh/CP2 DB domain-containing protein)
- lgc-56 (Ligand-Gated ion Channel;Ligand-gated ion channel 50)
- dbl-1 (Protein dbl-1)
- mes-1 (Protein mes-1)
- osm-9 (Ion transport domain-containing protein)
- aat-9 (Amino acid transporter)
- B0280.11 (Putative tyrosine-protein phosphatase B0280.11)
- unc-6 (Netrin unc-6)
- ptp-3 (Tyrosine-protein phosphatase Lar-like;protein-tyrosine-phosphatase)
- cpl-1 (Cathepsin L-like)
- soc-1 (Multisubstrate adapter protein soc-1)
